Organism: Saccharomyces cerevisiae S288C
Source: Saccharomyces Genome Database phenotype annotations

Genes whose perturbation gives this phenotype (1):
- PIB2 (Pib2p): null, classical genetics, nitrogen starvation, significant decrease in the TORC1-dependent phosphorylation of Sch9p relative to wt after TORC1 rest PMID:38127619

Phenotype: protein/peptide modification: decreased (L-cysteine)
Parent terms: is a protein/peptide modification: decreased
